# mir103

Organism: Homo sapiens
Source: Harmonizome dataset GeneRIF Biological Term Annotations
Set type: biological term
Association: gene-biological term associations from literature-supported statements describing functions of genes
Measurement: association by literature curation

Genes (10):
MIR103A1 MIR103B1 BRCA1 CDK5R1 MIR103A2 CYP2C8 RAD51D MIR103B2 MIR107 NUCLEOLIN
